pulmonary hypertension, primary, 4
Homo sapiens, GenCC gene-disease validity submissions

Identifier: MONDO:0014136

Genes (1):
- KCNK3 (potassium two pore domain channel subfamily K member 3): strong (autosomal dominant, Labcorp Genetics (formerly Invitae)) PMID:23883380 PMID:27453251
